# ZBTB5 (zinc finger and BTB domain containing 5)

Organism: Homo sapiens
Source: ChEA3 tissue library, skin
Content: genes co-expressed with the factor in samples of this tissue

Co-expressed genes (300):
PLET1, OR7E156P, BEND7P1, AC003989.4, RP11-763B22.11, AC073264.6, MTND6P6, AC092881.1, KRT17P8, PGM5P4, RP11-116B19.2, ZNF251, YWHAZP4, OR7E29P, CXADRP2, DPY19L1P2, RP11-157J24.1, SLC2A12, AP000925.2, RPS26P11, RP11-51F16.9, RPL10AP1, RPL23P4, HNRNPA3P12, SCAF8,
PRKY, MIEF2, ZNRF3, DRD4, GZF1, NEK6, KRT18P51, TCFL5, ZNF182, ATXN7, KRT18P23, AC006026.1, CHTOP, CCDC186, CTBP2P1, PAXIP1, NF1P10, EWSR1, AC007969.4, FOXJ3, USP24, ZNF609, NLRC4, TBCE, FAM219B,
HYLS1, U2AF1, BPTF, SETD5, UVRAG, SFSWAP, SPDYE6, RPL31P61, LRRC4, RBM28, SAMD7, RTL6, TRIP12, ZNF587B, HMGB1P44, ZNF592, NR2C2, RNF141, POGK, ZXDC, RBM33, AC125238.2, USP25, EEF2KMT, ZNF692,
NSD1, BTBD3, SMG1P7, AC012354.8, MOSMO, MGAT5, PHF12, SRSF5, RP11-274B21.1, LDHAP2, RPSAP52, KRT18P49, SLC4A11, SPTLC2, FAM149B1, GOLGA2P7, SPATA31G1, NAGPA, WDR72, MEGF11, CLK2, SMCR8, SSX13P, IL11RA, ADCK1,
GTF2I, RP11-173A6.2, CNOT1, AC005336.4, RP11-956J14.2, YBX1P4, SUSD4, TAS2R63P, RBM5, RP11-224O19.4, BRD2, SNN, GTPBP1, RP11-382D8.3, SNRPA1, MTCO1P45, YEATS2, RP11-206L10.2, YPEL4, GSTA1, SLC2A3P4, KDM3A, TCEA1P4, MTREX, RP11-631M21.7,
RSRC2, MAT2A, EPB41, AKAP8L, WASH5P, RP11-77K12.7, CLASP1, SMARCC1, MTND4LP1, RP11-340C20.3, EP300, ZNF496, RP11-203L2.3, NUAK1, UBR4, RNF169, KDM4B, DDX17, HUWE1, PSPC1, SLFNL1, SLC18A2, WNK1, NRG1, CD200R1L,
PRICKLE1, ZNF646, FUNDC1, NIPBL, DIS3, MTMR3, ATXN1L, ORC6, RP11-397P13.6, PIAS1, NUTM2D, SUPT20H, CLEC16A, SETDB1, ACVR1B, CYTH2, AVL9, SUMO1P2, CHD8, SON, SCAF4, KNOP1P2, ACACA, CHD2, LLNLR-285B5.1,
ARL16, CAPN7, METTL21AP1, MTRNR2L6, KMT2C, GATAD2B, ZNF622, TMEM14EP, SRRM2, JMJD1C, KLC1, ARID1A, AF196972.3, ICE1, UBR5, TUBB8P2, OMG, TRA2B, PLCG1, ARHGAP32, TYRO3P, MYO19, WASF4P, RFX7, EPC1,
REPS1, DENND11, GCNT1P1, RPGR, NUTM2B, KMT2A, STOX1, UBAC2, AMBRA1, KDM3B, WDR86, DIDO1, KDM5C, RP11-797H7.1, MAML3, CCDC78, PARP6, CRACDL, RBM14, SPEN, ANK3, SPDYE5, RP11-848G14.5, ZKSCAN8, CCDC85C,
RPL7AP10, ZNF75BP, RPS3AP44, OR13K1P, SLC22A23, PNN, TRMT112P3, SFTPA2, RP11-974F13.5, RP11-17E4.1, NPHP4, DNAJC19P5, ALMS1, KMT2D, AMER1, AC026348.1, DLEU7, RP11-286H14.4, AGPAT4, HRH1, ZNF8-ERVK3-1, HS6ST2, NUTM2G, USF3, RPL21P41,
TSPYL4, ABHD17B, RBM12, HNRNPRP1, KRT8P29, RUFY1, BRD10, CHD6, UNC5C, RP11-124L9.2, VPS13A, SIN3A, ZNF746, TANC2, LRBA, RPL21P38, NSUN5P1, RP11-333E13.2, MATCAP1, QSER1, MT-ND4L, ZNF275, ACIN1, PDPR, CYCSP43,
PPP1R11P2, GLIPR1L1, PGS1, STK17A, EIF4BP2, KIF24, RP11-188C12.2, ZBTB12BP, WASF2, HTT, PDHA1P1, VAPB, STOX2, CTNND1, ANKLE2, RBM17P2, SMARCA4, DHX15, MAML1, MECP2, RIC1, PHIP, TBC1D8, EIF2A, CHRNB2
